Organism: Homo sapiens
Source: KEA3, ARCHS4.coexp library
Content: genes co-expressed with the kinase across public RNA-seq samples

Co-expressed genes (300):
ABAT, ABCA2, ABCC4, ABHD2, ACACA, ACP3, ADAM22, ADD1, ADGRE3, ADGRL1, ADGRL3, AFF4, AGAP1, AIDA, AKAP11, AKT3, AMACR, AMD1, AMER2, ANK2, ANK3, AR, ARHGAP21, ARHGAP32, ARHGAP35,
ARHGAP6, ARHGEF12, ARHGEF9, ARID1A, ATG2B, ATP11B, ATP8A1, ATP9A, B3GAT1, BLTP1, BOD1L1, CADM2, CADM4, CALM3, CAMK2N1, CAMKK2, CARF, CARNS1, CCDC88A, CCNG2, CCNI, CCNY, CDK5R1, CDKN1B, CHD3,
CHD6, CHRNA2, CITED2, CLASP1, CLASP2, CLCN3, CMIP, CNTNAP4, CREBBP, CTNND2, DAAM2, DDX17, DDX6, DENND11, DICER1, DIP2B, DMXL1, DMXL2, DNAJB2, DNM3, DOK6, DOP1B, DYNC1LI2, DYNLL2, EIF4G3,
ELAVL3, ELK4, ENDOD1, EP300, ERBIN, ERGIC1, ERMN, FAM168A, FAM168B, FAM8A1, FBRS, FBXL17, FGF1, FMNL2, FOLH1, FOXA1, FOXO3, FRYL, GAB2, GABBR1, GAS7, GATAD2B, GNAO1, GNAQ, GNB1,
GRB10, GSK3B, GTF2IP4, HECTD4, HIPK1, HIPK2, HNRNPUL2, HOMER2, HOXB13, IGF2R, IQSEC1, KALRN, KAT6A, KBTBD11, KCNMB4, KDM4B, KIAA0513, KIDINS220, KIF1B, KIF21B, KIF5A, KIF5C, KLF13, KLK15, KLK2,
KLK3, KLK4, KMT2A, LANCL1, LMTK1, LRRK2, MAN1A2, MAN2A2, MAP2, MAP4K4, MAPK8IP1, MAPK8IP3, MAPT, MARF1, MARK2, MBOAT2, MBP, MBTD1, MECP2, MED13, MED13L, MEGF9, MFAP3L, MIA3, MME,
MNDA, MOBP, MSI2, MSL1, MTCL2, MTMR10, MTPN, MTURN, MXD1, MXI1, MYCBP2, MYO5A, NACC2, NAIP, NBR1, NCAM1, NCAM2, NCOA1, NCOA2, NEDD4L, NETO1, NFIX, NIN, NKX3-1, NLK,
NR2C2, NRXN2, NUMA1, OGFRL1, OSBPL8, PAFAH1B1, PAK2, PANK3, PAQR6, PCNX1, PHF10, PHF12, PHF2, PHF21A, PI4KA, PICALM, PIP4K2B, PKP4, PLEKHB1, PLEKHH1, PLP1, PLXNC1, PPFIA2, PPM1A, PPP1R9B,
PPP2R2C, PPP3R1, PRAC1, PREX1, PRKACB, PRKCB, PRRC2B, PRUNE2, PSD3, PTPRD, PTPRJ, PURB, QKI, RAB44, RAB5B, RAB6B, RABGAP1, RALGAPB, RAPGEF4, RAPGEF5, RASSF2, RASSF3, REPS2, RERE, RHOU,
RIMS1, RNF144A, RNF169, RNF24, RPL7AP61, RPL7P16, RYBP, SEC14L1, SECISBP2L, SEMA4D, SEPTIN3, SEPTIN4, SESN3, SHC3, SHTN1, SIK3, SLAIN1, SLC12A6, SLC30A4, SLC35E2B, SLC45A3, SMCHD1, SNN, SOCS7, SORD,
SORL1, SP1, SPAG9, SPON2, SPTBN2, SRCIN1, SSBP3, SSH2, STEAP2, STK39, STRN, TAOK1, TBX3, TECPR2, TET3, THRA, TMEM144, TMEM170B, TMOD2, TMPRSS2, TMTC2, TNPO2, TP53INP2, TPPP, TRIM2,
TRIP12, TRPM8, TTLL7, UBE2R2, USP54, WAC, WASF3, WDFY3, WDR26, WDR82, WDTC1, WIPF1, WNK1, YWHAG, ZBTB10, ZBTB18, ZBTB34, ZBTB37, ZMIZ1, ZMYND11, ZNF609, ZNF652, ZNF664, ZNF704, ZSWIM6

Kinase: CDK19 (cyclin dependent kinase 19)
